Organism: Homo sapiens
Source: Enrichr library GeDiPNet 2023
Set type: genes associated with a disease
Resource: http://gedipnet.bicnirrh.res.in/

Genes (14):
- ABCC6 (ATP binding cassette subfamily C member 6)
- CFH (complement factor H)
- CFI (complement factor I)
- CTNNA1 (catenin alpha 1)
- EFEMP1 (EGF-like fibulin extracellular matrix protein 1)
- FBLN5 (fibulin 5)
- GUCA1A (guanylate cyclase activator 1A)
- GUCY2D (guanylate cyclase 2D, retinal)
- IFT172 (intraflagellar transport 172)
- IMPG1 (interphotoreceptor matrix proteoglycan 1)
- KMT2A (lysine methyltransferase 2A)
- PRPH2 (peripherin 2)
- XYLT1 (xylosyltransferase 1)
- XYLT2 (xylosyltransferase 2)

Gene set: Drusen
